Organism: Homo sapiens
Source: Probes & Drugs

Targets (18):
- GABRA1 (gamma-aminobutyric acid type A receptor subunit alpha1): biochemical pActivity 5.02
- GABRA2 (gamma-aminobutyric acid type A receptor subunit alpha2): biochemical pActivity 5.02
- GABRA3 (gamma-aminobutyric acid type A receptor subunit alpha3): biochemical pActivity 5.02
- GABRA4 (gamma-aminobutyric acid type A receptor subunit alpha4): biochemical pActivity 5.02
- GABRA5 (gamma-aminobutyric acid type A receptor subunit alpha5): biochemical pActivity 5.02
- GABRA6 (gamma-aminobutyric acid type A receptor subunit alpha6): biochemical pActivity 5.02
- GABRB1 (gamma-aminobutyric acid type A receptor subunit beta1): biochemical pActivity 5.02
- GABRB2 (gamma-aminobutyric acid type A receptor subunit beta2): biochemical pActivity 5.02
- GABRB3 (gamma-aminobutyric acid type A receptor subunit beta3): biochemical pActivity 5.02
- GABRD (gamma-aminobutyric acid type A receptor subunit delta): biochemical pActivity 5.02
- GABRE (gamma-aminobutyric acid type A receptor subunit epsilon): biochemical pActivity 5.02
- GABRG1 (gamma-aminobutyric acid type A receptor subunit gamma1): biochemical pActivity 5.02
- GABRG2 (gamma-aminobutyric acid type A receptor subunit gamma2): biochemical pActivity 5.02
- GABRG3 (gamma-aminobutyric acid type A receptor subunit gamma3): biochemical pActivity 5.02
- GABRP (gamma-aminobutyric acid type A receptor subunit pi): biochemical pActivity 5.02
- GABRQ (gamma-aminobutyric acid type A receptor subunit theta): biochemical pActivity 5.02
- HTR1A (5-hydroxytryptamine receptor 1A): biochemical pActivity 7.4
- HTR1D (5-hydroxytryptamine receptor 1D): biochemical pActivity 8.7

Compound: CP 135807
